# familial hyperinsulinemic hypoglycemia 3

Organism: Rattus norvegicus
Source: Rat Genome Database disease ontology annotations
Evidence codes: ISO sequence orthology; ISS sequence or structural similarity

A hyperinsulinemic hypoglycemia characterized by autosomal dominant inheritance of a reduced threshold for insulin release and hypoglycemia induced by fasting or protein rich meals that has material basis in activating mutations in the GCK gene on chromosome 7p13.

Genes annotated directly (1):
- Gck (glucokinase): ISO from CTD; ISO from OMIM; ISO from ClinVar PMID:10426385; 1 more

Identifier: DOID:0070216
Synonyms: HHF3; hyperinsulinemic hypoglycemia due to glucokinase deficiency; hyperinsulinism due to glucokinase deficiency
Parent terms: is a autosomal dominant disease; is a hyperinsulinemic hypoglycemia
